# Signaling by FGFR4 in disease

Organism: Homo sapiens
Source: Harmonizome dataset Reactome Pathways 2024
Set type: pathway
Association: protein-pathway associations from curated pathways
Measurement: association by literature curation

Genes (11):
FGFR4, FRS2, GAB1, GRB2, HRAS, KRAS, NRAS, PIK3CA, PIK3R1, PLCG1, SOS1

Link: https://reactome.org/PathwayBrowser/#/R-HSA-5655291
